# positive regulation of Toll signaling pathway

Organism: Rattus norvegicus
Source: Gene Ontology annotations
Aspect: biological process
Evidence codes: ISO sequence orthology

Any process that activates or increases the frequency, rate or extent of the Tl signaling pathway.

Genes annotated directly (1):
- App (amyloid beta precursor protein): involved in, ISO

Identifier: GO:0045752
Synonyms: positive regulation of Tl signaling pathway; positive regulation of Tl signalling pathway; up regulation of Toll signaling pathway; up-regulation of Toll signaling pathway; upregulation of Toll signaling pathway
Parent terms: is a regulation of Toll signaling pathway; is a positive regulation of signal transduction
Regulates: positively regulates Toll signaling pathway
